Organism: Homo sapiens
Source: GTRD 20.06 (part 5 of 14)
Method: at least one ChIP-seq meta-cluster of the factor in the promoter, -1000 to +100 bp from the transcription start site

Bound genes, continued:
ENSG00000227018, ENSG00000227028, ENSG00000227036, ENSG00000227038, ENSG00000227054, ENSG00000227063, ENSG00000227072, ENSG00000227078, ENSG00000227080, ENSG00000227097, ENSG00000227110, ENSG00000227118, ENSG00000227133, ENSG00000227135, ENSG00000227141, ENSG00000227160, ENSG00000227173, ENSG00000227175, ENSG00000227177, ENSG00000227179, ENSG00000227195, ENSG00000227198, ENSG00000227201, ENSG00000227203, ENSG00000227205,
ENSG00000227212, ENSG00000227236, ENSG00000227241, ENSG00000227248, ENSG00000227262, ENSG00000227271, ENSG00000227288, ENSG00000227295, ENSG00000227307, ENSG00000227313, ENSG00000227352, ENSG00000227368, ENSG00000227370, ENSG00000227376, ENSG00000227379, ENSG00000227397, ENSG00000227398, ENSG00000227413, ENSG00000227417, ENSG00000227438, ENSG00000227440, ENSG00000227468, ENSG00000227482, ENSG00000227486, ENSG00000227491,
ENSG00000227492, ENSG00000227495, ENSG00000227497, ENSG00000227508, ENSG00000227509, ENSG00000227513, ENSG00000227532, ENSG00000227538, ENSG00000227540, ENSG00000227543, ENSG00000227586, ENSG00000227589, ENSG00000227610, ENSG00000227623, ENSG00000227634, ENSG00000227644, ENSG00000227653, ENSG00000227660, ENSG00000227671, ENSG00000227685, ENSG00000227702, ENSG00000227706, ENSG00000227709, ENSG00000227710, ENSG00000227711,
ENSG00000227713, ENSG00000227722, ENSG00000227725, ENSG00000227728, ENSG00000227737, ENSG00000227742, ENSG00000227747, ENSG00000227753, ENSG00000227755, ENSG00000227758, ENSG00000227765, ENSG00000227766, ENSG00000227775, ENSG00000227776, ENSG00000227790, ENSG00000227799, ENSG00000227803, ENSG00000227813, ENSG00000227817, ENSG00000227835, ENSG00000227838, ENSG00000227854, ENSG00000227857, ENSG00000227873, ENSG00000227910,
ENSG00000227925, ENSG00000227934, ENSG00000227938, ENSG00000227945, ENSG00000227946, ENSG00000227952, ENSG00000227953, ENSG00000227959, ENSG00000227962, ENSG00000228007, ENSG00000228015, ENSG00000228019, ENSG00000228037, ENSG00000228043, ENSG00000228044, ENSG00000228055, ENSG00000228056, ENSG00000228065, ENSG00000228076, ENSG00000228082, ENSG00000228098, ENSG00000228112, ENSG00000228132, ENSG00000228134, ENSG00000228143,
ENSG00000228144, ENSG00000228146, ENSG00000228154, ENSG00000228158, ENSG00000228161, ENSG00000228169, ENSG00000228174, ENSG00000228175, ENSG00000228181, ENSG00000228191, ENSG00000228196, ENSG00000228201, ENSG00000228207, ENSG00000228217, ENSG00000228218, ENSG00000228225, ENSG00000228236, ENSG00000228242, ENSG00000228259, ENSG00000228261, ENSG00000228262, ENSG00000228265, ENSG00000228274, ENSG00000228275, ENSG00000228283,
ENSG00000228288, ENSG00000228291, ENSG00000228293, ENSG00000228305, ENSG00000228312, ENSG00000228322, ENSG00000228323, ENSG00000228327, ENSG00000228340, ENSG00000228348, ENSG00000228350, ENSG00000228352, ENSG00000228360, ENSG00000228372, ENSG00000228380, ENSG00000228393, ENSG00000228398, ENSG00000228404, ENSG00000228420, ENSG00000228426, ENSG00000228432, ENSG00000228445, ENSG00000228450, ENSG00000228466, ENSG00000228477,
ENSG00000228481, ENSG00000228485, ENSG00000228504, ENSG00000228506, ENSG00000228512, ENSG00000228518, ENSG00000228519, ENSG00000228525, ENSG00000228532, ENSG00000228536, ENSG00000228543, ENSG00000228572, ENSG00000228589, ENSG00000228590, ENSG00000228601, ENSG00000228612, ENSG00000228616, ENSG00000228620, ENSG00000228624, ENSG00000228626, ENSG00000228643, ENSG00000228667, ENSG00000228685, ENSG00000228687, ENSG00000228695,
ENSG00000228703, ENSG00000228709, ENSG00000228711, ENSG00000228737, ENSG00000228750, ENSG00000228782, ENSG00000228791, ENSG00000228799, ENSG00000228801, ENSG00000228806, ENSG00000228816, ENSG00000228829, ENSG00000228835, ENSG00000228839, ENSG00000228848, ENSG00000228860, ENSG00000228903, ENSG00000228917, ENSG00000228918, ENSG00000228933, ENSG00000228943, ENSG00000228948, ENSG00000228953, ENSG00000228956, ENSG00000228957,
ENSG00000228958, ENSG00000228966, ENSG00000228974, ENSG00000228986, ENSG00000228998, ENSG00000229017, ENSG00000229020, ENSG00000229036, ENSG00000229048, ENSG00000229052, ENSG00000229060, ENSG00000229064, ENSG00000229068, ENSG00000229081, ENSG00000229088, ENSG00000229092, ENSG00000229097, ENSG00000229101, ENSG00000229106, ENSG00000229107, ENSG00000229140, ENSG00000229143, ENSG00000229152, ENSG00000229155, ENSG00000229161,
ENSG00000229165, ENSG00000229167, ENSG00000229186, ENSG00000229190, ENSG00000229201, ENSG00000229204, ENSG00000229207, ENSG00000229211, ENSG00000229212, ENSG00000229220, ENSG00000229221, ENSG00000229226, ENSG00000229228, ENSG00000229237, ENSG00000229241, ENSG00000229259, ENSG00000229273, ENSG00000229282, ENSG00000229288, ENSG00000229289, ENSG00000229291, ENSG00000229299, ENSG00000229325, ENSG00000229331, ENSG00000229334,
ENSG00000229358, ENSG00000229360, ENSG00000229365, ENSG00000229367, ENSG00000229386, ENSG00000229388, ENSG00000229389, ENSG00000229390, ENSG00000229400, ENSG00000229401, ENSG00000229407, ENSG00000229409, ENSG00000229421, ENSG00000229462, ENSG00000229468, ENSG00000229473, ENSG00000229485, ENSG00000229492, ENSG00000229497, ENSG00000229498, ENSG00000229505, ENSG00000229511, ENSG00000229530, ENSG00000229539, ENSG00000229559,
ENSG00000229567, ENSG00000229582, ENSG00000229585, ENSG00000229590, ENSG00000229593, ENSG00000229595, ENSG00000229599, ENSG00000229647, ENSG00000229658, ENSG00000229666, ENSG00000229668, ENSG00000229672, ENSG00000229694, ENSG00000229703, ENSG00000229715, ENSG00000229723, ENSG00000229749, ENSG00000229751, ENSG00000229754, ENSG00000229758, ENSG00000229766, ENSG00000229782, ENSG00000229785, ENSG00000229792, ENSG00000229814,
ENSG00000229831, ENSG00000229836, ENSG00000229840, ENSG00000229857, ENSG00000229862, ENSG00000229918, ENSG00000229921, ENSG00000229922, ENSG00000229928, ENSG00000229931, ENSG00000229946, ENSG00000229947, ENSG00000229970, ENSG00000229976, ENSG00000229989, ENSG00000229999, ENSG00000230005, ENSG00000230021, ENSG00000230022, ENSG00000230026, ENSG00000230035, ENSG00000230039, ENSG00000230043, ENSG00000230046, ENSG00000230061,
ENSG00000230068, ENSG00000230079, ENSG00000230080, ENSG00000230084, ENSG00000230091, ENSG00000230097, ENSG00000230098, ENSG00000230104, ENSG00000230112, ENSG00000230122, ENSG00000230124, ENSG00000230137, ENSG00000230138, ENSG00000230140, ENSG00000230142, ENSG00000230146, ENSG00000230154, ENSG00000230155, ENSG00000230156, ENSG00000230157, ENSG00000230160, ENSG00000230161, ENSG00000230165, ENSG00000230183, ENSG00000230185,
ENSG00000230192, ENSG00000230199, ENSG00000230204, ENSG00000230212, ENSG00000230216, ENSG00000230227, ENSG00000230237, ENSG00000230240, ENSG00000230244, ENSG00000230273, ENSG00000230289, ENSG00000230290, ENSG00000230294, ENSG00000230310, ENSG00000230313, ENSG00000230322, ENSG00000230323, ENSG00000230328, ENSG00000230337, ENSG00000230338, ENSG00000230353, ENSG00000230373, ENSG00000230385, ENSG00000230398, ENSG00000230400,
ENSG00000230402, ENSG00000230415, ENSG00000230428, ENSG00000230438, ENSG00000230450, ENSG00000230457, ENSG00000230459, ENSG00000230478, ENSG00000230485, ENSG00000230500, ENSG00000230515, ENSG00000230521, ENSG00000230526, ENSG00000230530, ENSG00000230533, ENSG00000230535, ENSG00000230555, ENSG00000230558, ENSG00000230564, ENSG00000230570, ENSG00000230571, ENSG00000230585, ENSG00000230593, ENSG00000230604, ENSG00000230611,
ENSG00000230612, ENSG00000230618, ENSG00000230630, ENSG00000230634, ENSG00000230641, ENSG00000230647, ENSG00000230658, ENSG00000230665, ENSG00000230671, ENSG00000230682, ENSG00000230690, ENSG00000230695, ENSG00000230710, ENSG00000230715, ENSG00000230718, ENSG00000230729, ENSG00000230731, ENSG00000230757, ENSG00000230769, ENSG00000230796, ENSG00000230807, ENSG00000230820, ENSG00000230821, ENSG00000230832, ENSG00000230865,
ENSG00000230866, ENSG00000230882, ENSG00000230886, ENSG00000230899, ENSG00000230910, ENSG00000230911, ENSG00000230914, ENSG00000230929, ENSG00000230931, ENSG00000230939, ENSG00000230946, ENSG00000230952, ENSG00000230953, ENSG00000230955, ENSG00000230992, ENSG00000231005, ENSG00000231027, ENSG00000231034, ENSG00000231069, ENSG00000231079, ENSG00000231082, ENSG00000231084, ENSG00000231086, ENSG00000231103, ENSG00000231123,
ENSG00000231124, ENSG00000231130, ENSG00000231138, ENSG00000231147, ENSG00000231150, ENSG00000231154, ENSG00000231160, ENSG00000231162, ENSG00000231169, ENSG00000231170, ENSG00000231184, ENSG00000231187, ENSG00000231188, ENSG00000231207, ENSG00000231208, ENSG00000231210, ENSG00000231222, ENSG00000231243, ENSG00000231245, ENSG00000231261, ENSG00000231264, ENSG00000231265, ENSG00000231292, ENSG00000231294, ENSG00000231304,
ENSG00000231310, ENSG00000231328, ENSG00000231331, ENSG00000231345, ENSG00000231346, ENSG00000231362, ENSG00000231369, ENSG00000231381, ENSG00000231386, ENSG00000231392, ENSG00000231395, ENSG00000231398, ENSG00000231424, ENSG00000231441, ENSG00000231461, ENSG00000231466, ENSG00000231467, ENSG00000231468, ENSG00000231470, ENSG00000231471, ENSG00000231503, ENSG00000231513, ENSG00000231514, ENSG00000231516, ENSG00000231525,
ENSG00000231529, ENSG00000231533, ENSG00000231544, ENSG00000231547, ENSG00000231550, ENSG00000231564, ENSG00000231565, ENSG00000231566, ENSG00000231569, ENSG00000231584, ENSG00000231585, ENSG00000231588, ENSG00000231599, ENSG00000231622, ENSG00000231643, ENSG00000231648, ENSG00000231650, ENSG00000231653, ENSG00000231654, ENSG00000231655, ENSG00000231668, ENSG00000231675, ENSG00000231699, ENSG00000231703, ENSG00000231707,
ENSG00000231711, ENSG00000231712, ENSG00000231715, ENSG00000231726, ENSG00000231728, ENSG00000231739, ENSG00000231743, ENSG00000231744, ENSG00000231747, ENSG00000231758, ENSG00000231770, ENSG00000231793, ENSG00000231795, ENSG00000231799, ENSG00000231802, ENSG00000231808, ENSG00000231822, ENSG00000231827, ENSG00000231840, ENSG00000231856, ENSG00000231859, ENSG00000231881, ENSG00000231888, ENSG00000231905, ENSG00000231906,
ENSG00000231909, ENSG00000231916, ENSG00000231920, ENSG00000231923, ENSG00000231933, ENSG00000231937, ENSG00000231947, ENSG00000231976, ENSG00000231978, ENSG00000231980, ENSG00000231991, ENSG00000232022, ENSG00000232044, ENSG00000232057, ENSG00000232063, ENSG00000232065, ENSG00000232080, ENSG00000232081, ENSG00000232096, ENSG00000232098, ENSG00000232101, ENSG00000232104, ENSG00000232115, ENSG00000232117, ENSG00000232118,
ENSG00000232121, ENSG00000232142, ENSG00000232161, ENSG00000232185, ENSG00000232187, ENSG00000232200, ENSG00000232202, ENSG00000232203, ENSG00000232208, ENSG00000232218, ENSG00000232220, ENSG00000232229, ENSG00000232230, ENSG00000232249, ENSG00000232259, ENSG00000232265, ENSG00000232273, ENSG00000232281, ENSG00000232298, ENSG00000232305, ENSG00000232320, ENSG00000232332, ENSG00000232342, ENSG00000232352, ENSG00000232354,
ENSG00000232378, ENSG00000232380, ENSG00000232389, ENSG00000232406, ENSG00000232412, ENSG00000232422, ENSG00000232445, ENSG00000232455, ENSG00000232460, ENSG00000232467, ENSG00000232480, ENSG00000232486, ENSG00000232487, ENSG00000232491, ENSG00000232493, ENSG00000232494, ENSG00000232496, ENSG00000232504, ENSG00000232515, ENSG00000232518, ENSG00000232528, ENSG00000232546, ENSG00000232549, ENSG00000232553, ENSG00000232559,
ENSG00000232599, ENSG00000232600, ENSG00000232603, ENSG00000232605, ENSG00000232608, ENSG00000232617, ENSG00000232624, ENSG00000232627, ENSG00000232633, ENSG00000232646, ENSG00000232698, ENSG00000232702, ENSG00000232709, ENSG00000232713, ENSG00000232725, ENSG00000232727, ENSG00000232734, ENSG00000232736, ENSG00000232742, ENSG00000232743, ENSG00000232750, ENSG00000232756, ENSG00000232786, ENSG00000232788, ENSG00000232789,
ENSG00000232793, ENSG00000232794, ENSG00000232805, ENSG00000232807, ENSG00000232815, ENSG00000232823, ENSG00000232830, ENSG00000232851, ENSG00000232855, ENSG00000232874, ENSG00000232875, ENSG00000232879, ENSG00000232882, ENSG00000232896, ENSG00000232897, ENSG00000232901, ENSG00000232903, ENSG00000232909, ENSG00000232912, ENSG00000232916, ENSG00000232920, ENSG00000232943, ENSG00000232946, ENSG00000232947, ENSG00000232963,
ENSG00000232983, ENSG00000233008, ENSG00000233010, ENSG00000233018, ENSG00000233020, ENSG00000233028, ENSG00000233036, ENSG00000233038, ENSG00000233040, ENSG00000233044, ENSG00000233047, ENSG00000233058, ENSG00000233070, ENSG00000233073, ENSG00000233081, ENSG00000233098, ENSG00000233099, ENSG00000233108, ENSG00000233111, ENSG00000233117, ENSG00000233124, ENSG00000233133, ENSG00000233170, ENSG00000233183, ENSG00000233189,
ENSG00000233203, ENSG00000233216, ENSG00000233225, ENSG00000233235, ENSG00000233236, ENSG00000233243, ENSG00000233246, ENSG00000233247, ENSG00000233255, ENSG00000233259, ENSG00000233264, ENSG00000233268, ENSG00000233272, ENSG00000233275, ENSG00000233313, ENSG00000233328, ENSG00000233347, ENSG00000233349, ENSG00000233352, ENSG00000233367, ENSG00000233377, ENSG00000233381, ENSG00000233383, ENSG00000233387, ENSG00000233396,
ENSG00000233410, ENSG00000233437, ENSG00000233456, ENSG00000233457, ENSG00000233480, ENSG00000233483, ENSG00000233487, ENSG00000233491, ENSG00000233509, ENSG00000233511, ENSG00000233514, ENSG00000233524, ENSG00000233529, ENSG00000233531, ENSG00000233537, ENSG00000233541, ENSG00000233542, ENSG00000233547, ENSG00000233565, ENSG00000233578, ENSG00000233583, ENSG00000233588, ENSG00000233609, ENSG00000233613, ENSG00000233626,
ENSG00000233632, ENSG00000233639, ENSG00000233644, ENSG00000233656, ENSG00000233664, ENSG00000233665, ENSG00000233672, ENSG00000233683, ENSG00000233684, ENSG00000233691, ENSG00000233695, ENSG00000233705, ENSG00000233708, ENSG00000233711, ENSG00000233716, ENSG00000233720, ENSG00000233723, ENSG00000233730, ENSG00000233737, ENSG00000233747, ENSG00000233751, ENSG00000233766, ENSG00000233780, ENSG00000233792, ENSG00000233797,
ENSG00000233805, ENSG00000233806, ENSG00000233825, ENSG00000233827, ENSG00000233830, ENSG00000233836, ENSG00000233850, ENSG00000233851, ENSG00000233858, ENSG00000233860, ENSG00000233871, ENSG00000233877, ENSG00000233885, ENSG00000233891, ENSG00000233902, ENSG00000233915, ENSG00000233928, ENSG00000233929, ENSG00000233934, ENSG00000233937, ENSG00000233943, ENSG00000233951, ENSG00000233952, ENSG00000233962, ENSG00000233966,
ENSG00000233971, ENSG00000233974, ENSG00000233975, ENSG00000233990, ENSG00000233996, ENSG00000233998, ENSG00000234001, ENSG00000234008, ENSG00000234016, ENSG00000234025, ENSG00000234026, ENSG00000234041, ENSG00000234043, ENSG00000234061, ENSG00000234062, ENSG00000234076, ENSG00000234091, ENSG00000234108, ENSG00000234117, ENSG00000234142, ENSG00000234174, ENSG00000234177, ENSG00000234192, ENSG00000234193, ENSG00000234200,
ENSG00000234206, ENSG00000234207, ENSG00000234219, ENSG00000234233, ENSG00000234259, ENSG00000234261, ENSG00000234265, ENSG00000234274, ENSG00000234279, ENSG00000234282, ENSG00000234283, ENSG00000234297, ENSG00000234311, ENSG00000234323, ENSG00000234332, ENSG00000234336, ENSG00000234337, ENSG00000234338, ENSG00000234350, ENSG00000234352, ENSG00000234353, ENSG00000234354, ENSG00000234356, ENSG00000234383, ENSG00000234384,
ENSG00000234391, ENSG00000234402, ENSG00000234418, ENSG00000234425, ENSG00000234457, ENSG00000234476, ENSG00000234494, ENSG00000234500, ENSG00000234502, ENSG00000234509, ENSG00000234515, ENSG00000234518, ENSG00000234521, ENSG00000234534, ENSG00000234535, ENSG00000234548, ENSG00000234556, ENSG00000234562, ENSG00000234568, ENSG00000234569, ENSG00000234571, ENSG00000234575, ENSG00000234592, ENSG00000234607, ENSG00000234614,
ENSG00000234620, ENSG00000234624, ENSG00000234627, ENSG00000234629, ENSG00000234636, ENSG00000234644, ENSG00000234647, ENSG00000234663, ENSG00000234678, ENSG00000234680, ENSG00000234688, ENSG00000234695, ENSG00000234699, ENSG00000234705, ENSG00000234709, ENSG00000234713, ENSG00000234721, ENSG00000234758, ENSG00000234761, ENSG00000234770, ENSG00000234771, ENSG00000234773, ENSG00000234775, ENSG00000234784, ENSG00000234789,
ENSG00000234814, ENSG00000234816, ENSG00000234832, ENSG00000234862, ENSG00000234871, ENSG00000234896, ENSG00000234922, ENSG00000234928, ENSG00000234932, ENSG00000234937, ENSG00000234962, ENSG00000234967, ENSG00000234984, ENSG00000234999, ENSG00000235010, ENSG00000235013, ENSG00000235015, ENSG00000235020, ENSG00000235021, ENSG00000235035, ENSG00000235036, ENSG00000235042, ENSG00000235045, ENSG00000235050, ENSG00000235051,
ENSG00000235058, ENSG00000235060, ENSG00000235062, ENSG00000235064, ENSG00000235072, ENSG00000235082, ENSG00000235084, ENSG00000235095, ENSG00000235101, ENSG00000235102, ENSG00000235105, ENSG00000235108, ENSG00000235115, ENSG00000235120, ENSG00000235128, ENSG00000235151, ENSG00000235159, ENSG00000235181, ENSG00000235189, ENSG00000235205, ENSG00000235214, ENSG00000235237, ENSG00000235238, ENSG00000235240, ENSG00000235278,
ENSG00000235280, ENSG00000235286, ENSG00000235289, ENSG00000235290, ENSG00000235297, ENSG00000235298, ENSG00000235316, ENSG00000235319, ENSG00000235323, ENSG00000235332, ENSG00000235333, ENSG00000235338, ENSG00000235347, ENSG00000235351, ENSG00000235354, ENSG00000235357, ENSG00000235361, ENSG00000235363, ENSG00000235366, ENSG00000235369, ENSG00000235370, ENSG00000235371, ENSG00000235379, ENSG00000235386, ENSG00000235408,
ENSG00000235415, ENSG00000235420, ENSG00000235421, ENSG00000235422, ENSG00000235438, ENSG00000235454, ENSG00000235469, ENSG00000235489, ENSG00000235497, ENSG00000235501, ENSG00000235510, ENSG00000235513, ENSG00000235522, ENSG00000235532, ENSG00000235534, ENSG00000235537, ENSG00000235546, ENSG00000235554, ENSG00000235559, ENSG00000235563, ENSG00000235586, ENSG00000235595, ENSG00000235610, ENSG00000235616, ENSG00000235617,
ENSG00000235628, ENSG00000235636, ENSG00000235663, ENSG00000235665, ENSG00000235672, ENSG00000235674, ENSG00000235677, ENSG00000235679, ENSG00000235685, ENSG00000235695, ENSG00000235717, ENSG00000235720, ENSG00000235734, ENSG00000235746, ENSG00000235763, ENSG00000235775, ENSG00000235785, ENSG00000235786, ENSG00000235790, ENSG00000235811, ENSG00000235816, ENSG00000235822, ENSG00000235861, ENSG00000235876, ENSG00000235888,
ENSG00000235901, ENSG00000235910, ENSG00000235911, ENSG00000235924, ENSG00000235930, ENSG00000235937, ENSG00000235944, ENSG00000235945, ENSG00000235955, ENSG00000235957, ENSG00000235964, ENSG00000235967, ENSG00000235968, ENSG00000235988, ENSG00000235991, ENSG00000235994, ENSG00000236005, ENSG00000236008, ENSG00000236015, ENSG00000236017, ENSG00000236018, ENSG00000236021, ENSG00000236030, ENSG00000236056, ENSG00000236062,
ENSG00000236073, ENSG00000236080, ENSG00000236085, ENSG00000236090, ENSG00000236099, ENSG00000236107, ENSG00000236136, ENSG00000236146, ENSG00000236152, ENSG00000236153, ENSG00000236156, ENSG00000236168, ENSG00000236182, ENSG00000236200, ENSG00000236208, ENSG00000236216, ENSG00000236229, ENSG00000236240, ENSG00000236248, ENSG00000236255, ENSG00000236262, ENSG00000236269, ENSG00000236277, ENSG00000236278, ENSG00000236285,
ENSG00000236292, ENSG00000236307, ENSG00000236318, ENSG00000236323, ENSG00000236333, ENSG00000236343, ENSG00000236349, ENSG00000236352, ENSG00000236355, ENSG00000236380, ENSG00000236382, ENSG00000236386, ENSG00000236394, ENSG00000236408, ENSG00000236409, ENSG00000236437, ENSG00000236439, ENSG00000236440, ENSG00000236442, ENSG00000236445, ENSG00000236447, ENSG00000236459, ENSG00000236473, ENSG00000236491, ENSG00000236493,
ENSG00000236500, ENSG00000236504, ENSG00000236514, ENSG00000236519, ENSG00000236527, ENSG00000236540, ENSG00000236542, ENSG00000236562, ENSG00000236569, ENSG00000236580, ENSG00000236583, ENSG00000236591, ENSG00000236615, ENSG00000236616, ENSG00000236617, ENSG00000236636, ENSG00000236643, ENSG00000236658, ENSG00000236677, ENSG00000236695, ENSG00000236698, ENSG00000236703, ENSG00000236710, ENSG00000236711, ENSG00000236731,
ENSG00000236741, ENSG00000236750, ENSG00000236751, ENSG00000236773, ENSG00000236779, ENSG00000236790, ENSG00000236796, ENSG00000236797, ENSG00000236807, ENSG00000236813, ENSG00000236816, ENSG00000236818, ENSG00000236822, ENSG00000236834, ENSG00000236857, ENSG00000236862, ENSG00000236869, ENSG00000236877, ENSG00000236890, ENSG00000236894, ENSG00000236900, ENSG00000236907, ENSG00000236908, ENSG00000236930, ENSG00000236939,
ENSG00000236953, ENSG00000236957, ENSG00000236960, ENSG00000236963, ENSG00000236969, ENSG00000236972, ENSG00000236993, ENSG00000237000, ENSG00000237004, ENSG00000237008, ENSG00000237017, ENSG00000237021, ENSG00000237025, ENSG00000237026, ENSG00000237027, ENSG00000237039, ENSG00000237053, ENSG00000237054, ENSG00000237073, ENSG00000237074, ENSG00000237082, ENSG00000237092, ENSG00000237099, ENSG00000237107, ENSG00000237118,
ENSG00000237121, ENSG00000237126, ENSG00000237127, ENSG00000237130, ENSG00000237138, ENSG00000237139, ENSG00000237141, ENSG00000237154, ENSG00000237158, ENSG00000237160, ENSG00000237166, ENSG00000237170, ENSG00000237193, ENSG00000237206, ENSG00000237212, ENSG00000237236, ENSG00000237249, ENSG00000237251, ENSG00000237259, ENSG00000237263, ENSG00000237264, ENSG00000237265, ENSG00000237268, ENSG00000237276, ENSG00000237298,
ENSG00000237301, ENSG00000237317, ENSG00000237329, ENSG00000237336, ENSG00000237347, ENSG00000237352, ENSG00000237361, ENSG00000237379, ENSG00000237380, ENSG00000237383, ENSG00000237396, ENSG00000237398, ENSG00000237417, ENSG00000237426, ENSG00000237436, ENSG00000237438, ENSG00000237451, ENSG00000237453, ENSG00000237493, ENSG00000237499, ENSG00000237517, ENSG00000237522, ENSG00000237525, ENSG00000237530, ENSG00000237539,
ENSG00000237540, ENSG00000237555, ENSG00000237557, ENSG00000237567, ENSG00000237580, ENSG00000237584, ENSG00000237590, ENSG00000237601, ENSG00000237603, ENSG00000237612, ENSG00000237637, ENSG00000237646, ENSG00000237653, ENSG00000237661, ENSG00000237662, ENSG00000237669, ENSG00000237682, ENSG00000237687, ENSG00000237705, ENSG00000237716, ENSG00000237728, ENSG00000237753, ENSG00000237782, ENSG00000237784, ENSG00000237786,
ENSG00000237797, ENSG00000237801, ENSG00000237810, ENSG00000237835, ENSG00000237836, ENSG00000237846, ENSG00000237848, ENSG00000237854, ENSG00000237861, ENSG00000237863, ENSG00000237864, ENSG00000237877, ENSG00000237879, ENSG00000237885, ENSG00000237887, ENSG00000237888, ENSG00000237897, ENSG00000237920, ENSG00000237922, ENSG00000237934, ENSG00000237939, ENSG00000237940, ENSG00000237945, ENSG00000237947, ENSG00000237951,
ENSG00000237953, ENSG00000237955, ENSG00000237964, ENSG00000237978, ENSG00000237979, ENSG00000237980, ENSG00000237990, ENSG00000238001, ENSG00000238013, ENSG00000238018, ENSG00000238021, ENSG00000238041, ENSG00000238045, ENSG00000238048, ENSG00000238049, ENSG00000238058, ENSG00000238059, ENSG00000238061, ENSG00000238063, ENSG00000238065, ENSG00000238085, ENSG00000238110, ENSG00000238123, ENSG00000238131, ENSG00000238132,
ENSG00000238139, ENSG00000238141, ENSG00000238150, ENSG00000238164, ENSG00000238165, ENSG00000238166, ENSG00000238168, ENSG00000238188, ENSG00000238189, ENSG00000238215, ENSG00000238220, ENSG00000238221, ENSG00000238231, ENSG00000238246, ENSG00000238250, ENSG00000238266, ENSG00000238275, ENSG00000238279, ENSG00000238286, ENSG00000238287, ENSG00000238290, ENSG00000238344, ENSG00000238755, ENSG00000239263, ENSG00000239265,
ENSG00000239280, ENSG00000239281, ENSG00000239293, ENSG00000239332, ENSG00000239392, ENSG00000239395, ENSG00000239408, ENSG00000239432, ENSG00000239443, ENSG00000239445, ENSG00000239453, ENSG00000239455, ENSG00000239500, ENSG00000239523, ENSG00000239524, ENSG00000239527, ENSG00000239528, ENSG00000239539, ENSG00000239544, ENSG00000239559, ENSG00000239569, ENSG00000239600, ENSG00000239622, ENSG00000239641, ENSG00000239719,
ENSG00000239783, ENSG00000239793, ENSG00000239801, ENSG00000239828, ENSG00000239831, ENSG00000239881, ENSG00000239899, ENSG00000239911, ENSG00000239926, ENSG00000239941, ENSG00000239944, ENSG00000239969, ENSG00000239985, ENSG00000239995, ENSG00000240002, ENSG00000240006, ENSG00000240050, ENSG00000240063, ENSG00000240121, ENSG00000240122, ENSG00000240132, ENSG00000240163, ENSG00000240180, ENSG00000240197, ENSG00000240216,
ENSG00000240219, ENSG00000240271, ENSG00000240281, ENSG00000240291, ENSG00000240338, ENSG00000240350, ENSG00000240412, ENSG00000240429, ENSG00000240435, ENSG00000240459, ENSG00000240477, ENSG00000240489, ENSG00000240524, ENSG00000240535, ENSG00000240652, ENSG00000240666, ENSG00000240667, ENSG00000240673, ENSG00000240761, ENSG00000240777, ENSG00000240790, ENSG00000240869, ENSG00000240875, ENSG00000240995, ENSG00000241043,
ENSG00000241073, ENSG00000241095, ENSG00000241102, ENSG00000241103, ENSG00000241143, ENSG00000241146, ENSG00000241162, ENSG00000241202, ENSG00000241318, ENSG00000241353, ENSG00000241383, ENSG00000241411, ENSG00000241416, ENSG00000241439, ENSG00000241456, ENSG00000241489, ENSG00000241526, ENSG00000241532, ENSG00000241539, ENSG00000241547, ENSG00000241572, ENSG00000241573, ENSG00000241621, ENSG00000241641, ENSG00000241661,
ENSG00000241690, ENSG00000241695, ENSG00000241721, ENSG00000241738, ENSG00000241754, ENSG00000241767, ENSG00000241790, ENSG00000241810, ENSG00000241846, ENSG00000241859, ENSG00000241879, ENSG00000241889, ENSG00000241907, ENSG00000241946, ENSG00000241947, ENSG00000241984, ENSG00000241990, ENSG00000242001, ENSG00000242062, ENSG00000242073, ENSG00000242097, ENSG00000242119, ENSG00000242136, ENSG00000242147, ENSG00000242152,
ENSG00000242154, ENSG00000242156, ENSG00000242162, ENSG00000242176, ENSG00000242198, ENSG00000242209, ENSG00000242242, ENSG00000242244, ENSG00000242262, ENSG00000242267, ENSG00000242285, ENSG00000242293, ENSG00000242337, ENSG00000242358, ENSG00000242387, ENSG00000242411, ENSG00000242440, ENSG00000242444, ENSG00000242507, ENSG00000242520, ENSG00000242527, ENSG00000242531, ENSG00000242552, ENSG00000242588, ENSG00000242613,
ENSG00000242640, ENSG00000242686, ENSG00000242687, ENSG00000242735, ENSG00000242736, ENSG00000242756, ENSG00000242759, ENSG00000242770, ENSG00000242797, ENSG00000242814, ENSG00000242849, ENSG00000242908, ENSG00000242911, ENSG00000242953, ENSG00000242960, ENSG00000242992, ENSG00000243014, ENSG00000243016, ENSG00000243022, ENSG00000243024, ENSG00000243044, ENSG00000243085, ENSG00000243193, ENSG00000243225, ENSG00000243243

Factor: RUNX1 (RUNX family transcription factor 1)
